HA1E
Homo sapiens, Harmonizome dataset DepMap CRISPR Gene Dependency

Immortalized Embyonic Kidney Cells cell line (Cancer Dependency Map)

Link: https://depmap.org/portal/cell_line/ACH-001310
Set type: cell line
Association: gene-cell line associations by sensitivity of cell line to gene knockdown
Measurement: relative cell proliferation

Genes (713):
ANXA6, TP53, PIN1, JADE1, NET1, EME1, VEGFA, TSHR, DPF3, HPCA, HIC1, KCTD16, ZXDA, NEURL1, CEP170, CAV2, CELA2A, RAMP1, TRIM25, MEFV, CRISPLD2, CAPN1, CDC42BPG, HAO1, AP3B2,
SHOX2, CEP85L, ADCY9, CARD10, TPGS2, FAT2, SS18, OXCT2, HOXA11, ADGRA3, PHF3, CYP21A2, FBXO17, GUCY2D, FN1, CIROZ, RSRP1, ACY1, PID1, PELI3, MMP25, PHLDB3, PTTG1IP, DAGLB, MREG,
LIPH, GPBAR1, MSH3, CRYBA2, FLRT3, DRAM1, PALM, PIGZ, NCOR2, ALDH7A1, TNFRSF18, TMEM52, VWA1, FFAR4, MARCHF3, GOPC, SLC25A34, PCYOX1, SNX32, CCDC85B, PYCR3, FAT4, PEAK3, MAP4K2, NT5C2,
LGI4, EPHB1, BCL10, THUMPD1, SLC25A48, TNFAIP8, UBXN1, SLC43A1, GNG3, ZSCAN2, RBPJL, IDH1, ALG12, DNAJC16, IWS1, CACNA1S, SOX15, FNDC10, SLC39A9, HOXD4, RBPMS, SH3TC1, BICDL2, TPRG1L, SMTN,
ZNF696, PXMP4, GBX1, PCDHGA9, ABTB2, DNAAF3, CHRAC1, AKR7A3, S100Z, B4GALNT3, IMPG2, SH3TC2, STRN, SYTL1, GEN1, OBSL1, FGR, CDKN1B, HM13, BID, C11orf68, NTAN1, GGA1, NFKBID, EBPL,
XKR7, CLEC11A, CYB561D1, CRACR2B, TEC, FNDC9, JMJD7, CC2D1B, CDHR1, PLK3, CTNND1, HOXB9, MRFAP1, PDGFRB, IRF5, HOXD11, FOXRED2, SH3PXD2A, ARL4C, CYBRD1, TRIO, SPACA1, NRIP3, SPSB3, CHST2,
KCNIP2, ZNF227, CPLX1, MICB, AGAP3, FBXO10, MAP1LC3A, FOXI1, EGR1, CERS4, PPP2R5B, BRWD1, ATOH7, OR5A2, ARK2C, MLLT6, CXCR2, IRX3, TNFSF11, CYP26B1, CCNL2, RAPGEF6, NCMAP, GNPTAB, TM4SF4,
CLDN1, CGRRF1, BNC1, PATL1, PRAMEF12, RSPRY1, KLHL17, BDH2, SRL, OR10V1, ERMN, CSKMT, TSPAN9, OTP, HLA-DMA, HOXA2, SOCS2, PLCG1, MARK3, RCAN2, CDKL1, TGOLN2, ROPN1L, PSME4, ANXA2R,
ENKD1, SLC25A17, ICMT, TRIM39, C16orf95, KLHL9, GPX8, PLBD2, QTRT1, RNF39, AGO3, COQ10A, MUS81, SIMC1, GNAI2, SMIM1, APH1B, MYCBP, WBP2, RDH10, ZBTB48, RTKN, SLX4IP, PFKFB4, CNOT12,
CNIH1, NLN, TALDO1, LGALS4, HYI, GPR153, MDH1B, IL17RB, SEMA4B, PDE4C, HDGFL2, GUCY1B1, FUCA2, WRNIP1, HDAC7, NGRN, TTYH3, WHR1, PRAG1, OVCA2, SLC9A5, HOXA3, C9, AAK1, HLA-C,
MORN1, PTOV1, RTKN2, CLBA1, ZNFX1, FGFR1, COL4A2, FOXRED1, ZNF827, FRAT1, ARSI, HSF4, GPC1, MIOX, RRP1B, CACNA1D, LRRC59, KCNIP1, PCGF2, PIANP, ANKRD2, PRMT2IP, IFI27L2, OR51M1, MAIP1,
NR4A2, ADM5, PYHIN1, KBTBD11, SEMA4A, C20orf202, GDF11, NDUFA3, PPP1R12C, ZNF839, GRID2IP, ACSM4, PIGY, FAM216A, ARLN, AAMDC, CLEC2L, NRBP2, WASHC4, ZBED3, TIMM17B, SURF4, TSSK3, TM9SF4, MEP1A,
NAA80, DNER, FAM20B, ZFPL1, MPND, RC3H1, ACYP1, MYG1, UBXN10, C1QTNF6, AGO1, RAB3D, MMP17, ESPN, LBP, IGFBPL1, GPR68, HOXA9, NFATC2IP, ATP4A, DSE, MYOM2, SMURF2, AKAP7, PGBDF,
SPESP1, ASRGL1, C4orf46, SPP1, GALNT15, DCDC2B, SYNPO2L, COL2A1, SIKE1, ZDHHC2, OR6V1, RASL10A, NRG2, ABCB6, PRKAR2A, DCAF17, SNX14, DIDO1, BAD, GJB4, ZNF554, NDUFAF7, FEV, TUBA4A, CA11,
SEPTIN12, OR2G3, UBAP1L, NDUFB2, POLL, GABARAPL1, ANKRD29, CHIC1, CD68, ACAP1, MAP6, RNF151, GPT, SPATS1, TPH2, ARMH3, TAAR2, ITGA10, HERC6, TBX21, SETD1B, CBX7, PICK1, HEATR5B, IGSF9,
ZKSCAN5, MGA, ERMARD, LGI1, STIM1, CDK5RAP2, COMMD2, TMEM256, CNTNAP3, LAMA3, JUN, MYOM3, HIKESHI, OGG1, NTNG2, ENDOD1, TSSK6, CD27, CELF4, ELOVL1, WDR87, P2RX2, COX8A, DVL2, SLCO4A1,
SORBS2, PHRF1, SOS2, PUS3, SNX1, TRIP4, HECTD1, CSNK2A2, SLC22A7, LYPD3, SHBG, BRK1, RNF11, EFHD2, PRODH2, STK17A, PI4K2A, SSPN, MAP1LC3C, LEMD3, CCDC33, EXT1, DUSP29, NDUFA5, KCNC2,
C2CD4D, SLC38A12, IQCC, XYLT2, TRIM23, VWCE, ZNF799, TMEM151A, OR9Q2, L3MBTL1, CAPG, NDUFAF4, ZSCAN1, ZNF623, BBLN, WHRN, TIMMDC1, LAT2, BANF2, CIAO2A, USP11, SIGLEC11, SUGP2, NUDT14, CAPNS1,
DNMT3B, LRRC55, FAM229A, TTC33, PIK3CB, BPIFB4, TEAD4, DNAJC4, LRFN1, COMTD1, MAMDC2, AGXT2, PTCH2, YJEFN3, MARK4, DIPK1A, HPD, CALML6, WNT16, ELF2, CIMAP1B, CKB, DIPK2A, PET117, VIPAS39,
ARHGAP1, DPM1, GADD45GIP1, NHLRC3, UBALD1, MSN, CHPF, WWC1, SPIRE2, FAM131C, TINAGL1, HNRNPA0, TNIK, PRSS22, HES7, BLOC1S3, PHF21A, RGR, SLC35B2, DTX4, SLC30A5, SLC25A28, FGD6, TIGD3, TSSC4,
POLQ, NDUFC1, SCTR, ZACN, F10, NUFIP2, MYCBPAP, FGFR1OP2, C6orf15, SRR, CD300LB, SIDT2, SPIN4, ZDHHC18, PLAC8L1, KIF26B, ARID5A, PNKD, PDIA3, CARS2, EPAS1, LIN7B, BOK, EPC2, STAC2,
ARMC2, PEX11B, CAPN11, SLCO1B3, PFDN4, CHRD, NAA40, ARHGAP36, SETX, MGAT1, PPIB, TM2D3, RILPL1, GPR75, RELT, OR2B11, ACSF2, MAGEH1, RABL3, SERPINA3, IKZF4, EFEMP1, DLGAP4, GPR37L1, ESCO1,
HECTD3, MRGPRE, EVI5, SUCLG1, SERINC4, MTRFR, SETD5, NDUFB11, HPS6, FBXO47, CALML4, RSAD1, IL27RA, TNFRSF1A, TTC9, ADAMTS13, UGT3A2, RAB29, RC3H2, GATC, PDILT, MAG, FAAP20, OR6B3, CXCL8,
AVP, MAN2C1, MMP23B, NT5DC2, ORM2, PPP1R18, RBM12, GJA9, ADNP2, HEXIM2, NSMAF, OR2L13, ZNF333, AVPR1B, ZNF695, RNF41, HACD2, BIK, PDE12, ABHD1, TEAD3, CYTH2, PYURF, POLG2, CNMD,
PRKAB1, ARF3, EIF3L, ARHGAP33, SLC35A2, PMS2, HMOX1, SLC44A4, GNAI3, TTLL4, ZNF513, DERL3, RFXANK, CR2, LEP, ERC1, ZDHHC6, GNB1, CNTN2, SNX30, NAA30, HOXB6, CRYGD, DARS2, AACS,
CHD5, GATAD2A, SPMIP4, CNOT11, RASGRF2, PADI3, IL2, SRSF12, NDUFA1, GPX2, PNMA1, IGFBP5, FOXL2, DCUN1D2, NEK9, DISP2, PHACTR4, NKX3-1, GOLGA6B, SLC26A6, CLEC2D, GLB1, PAQR3, LMNB1, PITPNM3,
KCNE2, KDSR, GCAT, TM7SF2, SLC67A1, LRRC75A, YAP1, FBXO9, EIF4EBP1, HTR3C, MEP1B, MTCH1, ZG16B, MIB2, NDUFAF3, HOXC10, H1-3, ACSL3, HTR3A, RSPO2, RASGRP2, DMC1, LDLR, IZUMO2, ARHGEF7,
LZIC, KCTD18, TTLL12, CCNP, HOXD13, CLK1, ZBTB25, SLC25A22, NR4A3, PBX4, MON2, PARP8, EVA1B, PHGDH, MRPL19, TDRD1, SPMAP2, CERS2, PABIR1, GLA, ZNF34, PIEZO1, SERPINA4, CSRP1, ILKAP,
MYO5B, ANGPTL6, KIFC2, TDP1, TIGD6, HTR1D, TUBB2A, TNKS2, TNFRSF1B, PI4KB, TBC1D23, BCAS4, SYCE1L
